toxin resistance: decreased (part 7 of 8)
Saccharomyces cerevisiae S288C, Saccharomyces Genome Database phenotype annotations

The level of resistance to toxins, poisonous compounds that are produced by cells or organisms.

Child terms with annotated genes: toxin resistance: decreased (alamethicin F50) (26); toxin resistance: decreased (Ala-Eth) (53); toxin resistance: decreased (trichothecin) (120)

Genes whose perturbation gives this phenotype, continued:
- SDD2: null, homozygous diploid, systematic mutation set, lactoferricin amino acids 1-11, a derivative of a human cati PMID:23208710
- BEM3: null, homozygous diploid, systematic mutation set, lactoferricin amino acids 1-11, a derivative of a human cati PMID:23208710
- RPL40A: null, homozygous diploid, competitive growth, MUC7 12-mer RKSYKCLHKRCR; cationic antimicrobial peptide derived from human salivary mucin PMID:19596888; null, homozygous diploid, systematic mutation set, cathelicidin KR20, a derivative of a human cationic antimicr PMID:23208710; null, homozygous diploid, systematic mutation set, lactoferricin amino acids 1-11, a derivative of a human cati PMID:23208710
- URA2: null, homozygous diploid, systematic mutation set, lactoferricin amino acids 1-11, a derivative of a human cati PMID:23208710
- NBP2: null, systematic mutation set, alpha-synuclein PMID:14657499; null, homozygous diploid, systematic mutation set, K. lactis zymocin; complete growth inhibition on exposure to 66% zymocin PMID:19503795; conditional, systematic mutation set, permissive temperature (22°C) | Aβ42, decreased resistance to the toxicity of Aβ42, a 42 AA aggregate prone proteolytic product of the hum PMID:32054832
- YGR290W: null, systematic mutation set, alpha-synuclein PMID:14657499
- MOT2: null, classical genetics, K. lactis zymocin; 45% (v/v) PMID:12242498; null, homozygous diploid, systematic mutation set, K. lactis zymocin; complete growth inhibition on exposure to 33% zymocin PMID:19503795
- SPC110: conditional, systematic mutation set, permissive temperature (22°C) | Aβ42, decreased resistance to the toxicity of Aβ42, a 42 AA aggregate prone proteolytic product of the hum PMID:32054832
- PMP1: null, homozygous diploid, competitive growth, MUC7 12-mer RKSYKCLHKRCR; cationic antimicrobial peptide derived from human salivary mucin PMID:19596888; null, homozygous diploid, systematic mutation set, MUC7 12-mer, a derivative of a human cationic antimicrobial  PMID:23208710; null, homozygous diploid, systematic mutation set, cathelicidin KR20, a derivative of a human cationic antimicr PMID:23208710; 1 more
- RGA2: overexpression, systematic mutation set, TDP-43; human RNA-binding protein that forms inclusions and aggregates in ALS disease models PMID:24336168
- HFA1: null, systematic mutation set, α-synuclein, nonessential gene that, when deleted, leads to extreme sensitivity to low levels of α-syn that would PMID:28131822
- HTC1: null, classical genetics, HD20Q; Huntingtin protein, exon1 containing 20 polyglutamine repeats PMID:14657499; null, systematic mutation set, HD53Q; Huntingtin protein, exon1 containing 53 polyglutamine repeats PMID:14657499
- RQT4: null, systematic mutation set, alpha-synuclein PMID:14657499; null, homozygous diploid, systematic mutation set, cathelicidin KR20, a derivative of a human cationic antimicr PMID:23208710; null, homozygous diploid, systematic mutation set, histatin 12-mer, a derivative of a human cationic antimicrob PMID:23208710; 1 more
- ASN1: repressible, systematic mutation set, TDP-43; human RNA-binding protein that forms inclusions and aggregates in ALS disease models PMID:23104007; null, systematic mutation set, α-synuclein, nonessential gene that, when deleted, leads to extreme sensitivity to low levels of α-syn that would PMID:28131822
- ADK1: null, homozygous diploid, systematic mutation set, K. lactis zymocin; complete growth inhibition on exposure to 33% zymocin PMID:19503795; null, classical genetics, Aβ42, increased resistance to Aβ42 toxicity, measured as a decrease in the percentage of dead cells or cel PMID:35373908
- UAF30: null, homozygous diploid, systematic mutation set, histatin 12-mer, a derivative of a human cationic antimicrob PMID:23208710
- PRP43: conditional, systematic mutation set, permissive temperature (22°C) | Aβ42, decreased resistance to the toxicity of Aβ42, a 42 AA aggregate prone proteolytic product of the hum PMID:32054832
- YOR338W: overexpression, systematic mutation set, α-synuclein, overexpression enhances toxicity of α-syn PMID:28131822
- RIM20: null, homozygous diploid, competitive growth, MUC7 12-mer RKSYKCLHKRCR; cationic antimicrobial peptide derived from human salivary mucin PMID:19596888; null, homozygous diploid, systematic mutation set, MUC7 12-mer, a derivative of a human cationic antimicrobial  PMID:23208710; null, homozygous diploid, systematic mutation set, cathelicidin KR20, a derivative of a human cationic antimicr PMID:23208710; 2 more
- BPH1: null, systematic mutation set, α-synuclein, nonessential gene that, when deleted, leads to extreme sensitivity to low levels of α-syn that would PMID:28131822
- OPI1: null, homozygous diploid, systematic mutation set, cathelicidin KR20, a derivative of a human cationic antimicr PMID:23208710
- OXA1: null, classical genetics, Aβ42, increased resistance to Aβ42 toxicity, measured as a decrease in the percentage of dead cells or cel PMID:35373908
- MNN5: null, homozygous diploid, systematic mutation set, MUC7 12-mer, a derivative of a human cationic antimicrobial  PMID:23208710; null, homozygous diploid, systematic mutation set, cathelicidin KR20, a derivative of a human cationic antimicr PMID:23208710; null, homozygous diploid, systematic mutation set, histatin 12-mer, a derivative of a human cationic antimicrob PMID:23208710; 1 more
- SWI3: null, classical genetics, K. lactis zymocin; 45% (v/v) PMID:12242498; null, homozygous diploid, systematic mutation set, K. lactis zymocin; complete growth inhibition on exposure to 33% zymocin PMID:19503795
- TCO89: null, homozygous diploid, systematic mutation set, K. lactis zymocin; complete growth inhibition on exposure to 66% zymocin PMID:19503795
- VPS25: null, homozygous diploid, competitive growth, MUC7 12-mer RKSYKCLHKRCR; cationic antimicrobial peptide derived from human salivary mucin PMID:19596888; null, homozygous diploid, systematic mutation set, MUC7 12-mer, a derivative of a human cationic antimicrobial  PMID:23208710; null, homozygous diploid, systematic mutation set, cathelicidin KR20, a derivative of a human cationic antimicr PMID:23208710; 2 more
- SFG1: overexpression, systematic mutation set, TDP-43; human RNA-binding protein that forms inclusions and aggregates in ALS disease models PMID:24336168
- RPS6B: null, systematic mutation set, α-synuclein, nonessential gene that, when deleted, leads to extreme sensitivity to low levels of α-syn that would PMID:28131822
- RET2: conditional, systematic mutation set, permissive temperature (22°C) | Aβ42, decreased resistance to the toxicity of Aβ42, a 42 AA aggregate prone proteolytic product of the hum PMID:32054832
- SED1 (Sed1p): null, systematic mutation set, Aβ42, decreased resistance to the toxicity of Aβ42, a 42 AA aggregate prone proteolytic product of the hum PMID:32054832
- BBP1: repressible, systematic mutation set, TDP-43; human RNA-binding protein that forms inclusions and aggregates in ALS disease models PMID:23104007
- MTC1: null, systematic mutation set, Aβ42, decreased resistance to the toxicity of Aβ42, a 42 AA aggregate prone proteolytic product of the hum PMID:32054832
- YKL153W: null, heterozygous diploid, systematic mutation set, MUC7 12-mer, a derivative of a human cationic antimicrobial  PMID:23208710
- LIP1: conditional, systematic mutation set, permissive temperature (22°C) | Aβ42, decreased resistance to the toxicity of Aβ42, a 42 AA aggregate prone proteolytic product of the hum PMID:32054832
- YTP1: null, systematic mutation set, Aβ42, decreased resistance to the toxicity of Aβ42, a 42 AA aggregate prone proteolytic product of the hum PMID:32054832
- ROX3: null, homozygous diploid, systematic mutation set, K. lactis zymocin; complete growth inhibition on exposure to 33% zymocin PMID:19503795
- SAK1 (serine/threonine protein kinase SAK1): overexpression, systematic mutation set, TDP-43; human RNA-binding protein that forms inclusions and aggregates in ALS disease models PMID:24336168
- DAP1: repressible, systematic mutation set, TDP-43; human RNA-binding protein that forms inclusions and aggregates in ALS disease models PMID:23104007
- SIP18: null, classical genetics, HD20Q; Huntingtin protein, exon1 containing 20 polyglutamine repeats PMID:14657499; null, systematic mutation set, HD53Q; Huntingtin protein, exon1 containing 53 polyglutamine repeats PMID:14657499
- HUR1: null, systematic mutation set, Aβ42, decreased resistance to the toxicity of Aβ42, a 42 AA aggregate prone proteolytic product of the hum PMID:32054832
- LPX1: null, systematic mutation set, Aβ42, decreased resistance to the toxicity of Aβ42, a 42 AA aggregate prone proteolytic product of the hum PMID:32054832
- KRE5: conditional, systematic mutation set, permissive temperature (22°C) | Aβ42, decreased resistance to the toxicity of Aβ42, a 42 AA aggregate prone proteolytic product of the hum PMID:32054832
- YSP3: null, systematic mutation set, Aβ42, decreased resistance to the toxicity of Aβ42, a 42 AA aggregate prone proteolytic product of the hum PMID:32054832
- HOM3: null, homozygous diploid, systematic mutation set, K. lactis zymocin; complete growth inhibition on exposure to 66% zymocin PMID:19503795
- OAF3 (Oaf3p): null, classical genetics, HD20Q; Huntingtin protein, exon1 containing 20 polyglutamine repeats PMID:14657499; null, systematic mutation set, HD53Q; Huntingtin protein, exon1 containing 53 polyglutamine repeats PMID:14657499
- EAT1: null, systematic mutation set, HD53Q; Huntingtin protein, exon1 containing 53 polyglutamine repeats PMID:14657499
- DID2: null, systematic mutation set, Aβ42, decreased resistance to the toxicity of Aβ42, a 42 AA aggregate prone proteolytic product of the hum PMID:32054832
- SUT2: overexpression, systematic mutation set, α-synuclein, overexpression enhances toxicity of α-syn PMID:28131822
- BRE5: null, homozygous diploid, competitive growth, MUC7 12-mer RKSYKCLHKRCR; cationic antimicrobial peptide derived from human salivary mucin PMID:19596888; conditional, systematic mutation set, permissive temperature (22°C) | Aβ42, decreased resistance to the toxicity of Aβ42, a 42 AA aggregate prone proteolytic product of the hum PMID:32054832; null, systematic mutation set, Aβ42, decreased resistance to the toxicity of Aβ42, a 42 AA aggregate prone proteolytic product of the hum PMID:32054832
- UBC5: null, classical genetics, Htt103Q; Huntingtin protein, exon1 containing 103 polyglutamine repeats PMID:19015277
- TAF4: conditional, systematic mutation set, permissive temperature (22°C) | Aβ42, decreased resistance to the toxicity of Aβ42, a 42 AA aggregate prone proteolytic product of the hum PMID:32054832
- GVP36: null, homozygous diploid, systematic mutation set, MUC7 12-mer, a derivative of a human cationic antimicrobial  PMID:23208710; null, homozygous diploid, systematic mutation set, cathelicidin KR20, a derivative of a human cationic antimicr PMID:23208710; null, homozygous diploid, systematic mutation set, histatin 12-mer, a derivative of a human cationic antimicrob PMID:23208710; 1 more
- RHO3: conditional, systematic mutation set, permissive temperature (22°C) | Aβ42, decreased resistance to the toxicity of Aβ42, a 42 AA aggregate prone proteolytic product of the hum PMID:32054832
- PSP1: null, classical genetics, HD20Q; Huntingtin protein, exon1 containing 20 polyglutamine repeats PMID:14657499; null, systematic mutation set, HD53Q; Huntingtin protein, exon1 containing 53 polyglutamine repeats PMID:14657499
- ESS1: conditional, systematic mutation set, permissive temperature (22°C) | Aβ42, decreased resistance to the toxicity of Aβ42, a 42 AA aggregate prone proteolytic product of the hum PMID:32054832
- YJL175W: null, homozygous diploid, systematic mutation set, K. lactis zymocin; complete growth inhibition on exposure to 33% zymocin PMID:19503795
- YPP1: repressible, systematic mutation set, TDP-43; human RNA-binding protein that forms inclusions and aggregates in ALS disease models PMID:23104007
- RCY1: overexpression, systematic mutation set, α-synuclein, overexpression enhances toxicity of α-syn PMID:28131822
- RPS26B: overexpression, systematic mutation set, α-synuclein, overexpression enhances toxicity of α-syn PMID:28131822
- ECM3: null, systematic mutation set, Aβ42, decreased resistance to the toxicity of Aβ42, a 42 AA aggregate prone proteolytic product of the hum PMID:32054832
- YDR535C: null, systematic mutation set, Aβ42, decreased resistance to the toxicity of Aβ42, a 42 AA aggregate prone proteolytic product of the hum PMID:32054832
- YNL115C: null, homozygous diploid, systematic mutation set, cathelicidin KR20, a derivative of a human cationic antimicr PMID:23208710; null, homozygous diploid, systematic mutation set, lactoferricin amino acids 1-11, a derivative of a human cati PMID:23208710
- ALB1: null, systematic mutation set, alpha-synuclein PMID:14657499
- SCC2: repressible, systematic mutation set, TDP-43; human RNA-binding protein that forms inclusions and aggregates in ALS disease models PMID:23104007
- UBP14: null, homozygous diploid, systematic mutation set, cathelicidin KR20, a derivative of a human cationic antimicr PMID:23208710
- ACT1: conditional, systematic mutation set, permissive temperature (22°C) | Aβ42, decreased resistance to the toxicity of Aβ42, a 42 AA aggregate prone proteolytic product of the hum PMID:32054832
- DAL81: null, homozygous diploid, systematic mutation set, K. lactis zymocin; complete growth inhibition on exposure to 66% zymocin PMID:19503795; null, systematic mutation set, Aβ42, decreased resistance to the toxicity of Aβ42, a 42 AA aggregate prone proteolytic product of the hum PMID:32054832
- COA4: null, systematic mutation set, α-synuclein, nonessential gene that, when deleted, leads to extreme sensitivity to low levels of α-syn that would PMID:28131822
- LST8: conditional, systematic mutation set, permissive temperature (22°C) | Aβ42, decreased resistance to the toxicity of Aβ42, a 42 AA aggregate prone proteolytic product of the hum PMID:32054832
- SUM1: null, systematic mutation set, Aβ42, decreased resistance to the toxicity of Aβ42, a 42 AA aggregate prone proteolytic product of the hum PMID:32054832
- GET1: null, systematic mutation set, α-synuclein, nonessential gene that, when deleted, leads to extreme sensitivity to low levels of α-syn that would PMID:28131822
- SIN3: null, homozygous diploid, competitive growth, MUC7 12-mer RKSYKCLHKRCR; cationic antimicrobial peptide derived from human salivary mucin PMID:19596888; null, homozygous diploid, systematic mutation set, MUC7 12-mer, a derivative of a human cationic antimicrobial  PMID:23208710; null, homozygous diploid, systematic mutation set, cathelicidin KR20, a derivative of a human cationic antimicr PMID:23208710; 1 more
- VPS20: null, homozygous diploid, competitive growth, MUC7 12-mer RKSYKCLHKRCR; cationic antimicrobial peptide derived from human salivary mucin PMID:19596888; null, homozygous diploid, systematic mutation set, MUC7 12-mer, a derivative of a human cationic antimicrobial  PMID:23208710; null, homozygous diploid, systematic mutation set, cathelicidin KR20, a derivative of a human cationic antimicr PMID:23208710; 2 more
- SPT10: null, homozygous diploid, systematic mutation set, K. lactis zymocin; complete growth inhibition on exposure to 33% zymocin PMID:19503795
- APM4: null, systematic mutation set, α-synuclein, nonessential gene that, when deleted, leads to extreme sensitivity to low levels of α-syn that would PMID:28131822
- RPL34A: null, homozygous diploid, systematic mutation set, lactoferricin amino acids 1-11, a derivative of a human cati PMID:23208710
- CDS1: conditional, systematic mutation set, permissive temperature (22°C) | Aβ42, decreased resistance to the toxicity of Aβ42, a 42 AA aggregate prone proteolytic product of the hum PMID:32054832
- RIM13: null, homozygous diploid, competitive growth, MUC7 12-mer RKSYKCLHKRCR; cationic antimicrobial peptide derived from human salivary mucin PMID:19596888; null, classical genetics, resistance to human 43-kDa TAR DNA binding protein (TDP-43) implicated in amyotrophic lateral sclero PMID:21471218; null, homozygous diploid, systematic mutation set, MUC7 12-mer, a derivative of a human cationic antimicrobial  PMID:23208710; 3 more
- CRM1: conditional, systematic mutation set, permissive temperature (22°C) | Aβ42, decreased resistance to the toxicity of Aβ42, a 42 AA aggregate prone proteolytic product of the hum PMID:32054832
- GAS1: null, homozygous diploid, systematic mutation set, K. lactis zymocin; complete growth inhibition on exposure to 33% zymocin PMID:19503795; null, systematic mutation set, Aβ42, decreased resistance to the toxicity of Aβ42, a 42 AA aggregate prone proteolytic product of the hum PMID:32054832
- SEC22 (SNAP receptor SEC22): null, homozygous diploid, systematic mutation set, lactoferricin amino acids 1-11, a derivative of a human cati PMID:23208710; null, systematic mutation set, Aβ42, decreased resistance to the toxicity of Aβ42, a 42 AA aggregate prone proteolytic product of the hum PMID:32054832
- YPT10: null, systematic mutation set, Aβ42, decreased resistance to the toxicity of Aβ42, a 42 AA aggregate prone proteolytic product of the hum PMID:32054832
- TIF6: conditional, systematic mutation set, permissive temperature (22°C) | Aβ42, decreased resistance to the toxicity of Aβ42, a 42 AA aggregate prone proteolytic product of the hum PMID:32054832
- GUK1: null, heterozygous diploid, systematic mutation set, histatin 12-mer, a derivative of a human cationic antimicrob PMID:23208710
- VPS64: null, homozygous diploid, systematic mutation set, K. lactis zymocin; complete growth inhibition on exposure to 66% zymocin PMID:19503795
- RPB2: conditional, classical genetics, permissive temperature (30°C), K. lactis zymocin; 40% (v/v) PMID:12242498
- ELM1: null, systematic mutation set, α-synuclein, nonessential gene that, when deleted, leads to extreme sensitivity to low levels of α-syn that would PMID:28131822; null, systematic mutation set, Aβ42, decreased resistance to the toxicity of Aβ42, a 42 AA aggregate prone proteolytic product of the hum PMID:32054832
- CCR4: null, classical genetics, K. lactis zymocin; 45% (v/v) PMID:12242498; null, homozygous diploid, systematic mutation set, K. lactis zymocin; complete growth inhibition on exposure to 33% zymocin PMID:19503795
- GRS1: null, systematic mutation set, Aβ42, decreased resistance to the toxicity of Aβ42, a 42 AA aggregate prone proteolytic product of the hum PMID:32054832
- CYC7: null, classical genetics, Aβ42, increased resistance to Aβ42 toxicity, measured as a decrease in the percentage of dead cells or cel PMID:35373908
- ARO1: null, systematic mutation set, alpha-synuclein PMID:14657499
- MNN11: null, homozygous diploid, systematic mutation set, K. lactis zymocin; complete growth inhibition on exposure to 66% zymocin PMID:19503795
- YOR300W: null, classical genetics, HD20Q; Huntingtin protein, exon1 containing 20 polyglutamine repeats PMID:14657499; null, systematic mutation set, HD53Q; Huntingtin protein, exon1 containing 53 polyglutamine repeats PMID:14657499
- EDS1 (Eds1p): null, systematic mutation set, Aβ42, decreased resistance to the toxicity of Aβ42, a 42 AA aggregate prone proteolytic product of the hum PMID:32054832
- VPS33: null, classical genetics, alpha-synuclein PMID:18634833; null, homozygous diploid, systematic mutation set, K. lactis zymocin; complete growth inhibition on exposure to 33% zymocin PMID:19503795
- MET32: null, systematic mutation set, alpha-synuclein PMID:14657499
- PEX35: null, systematic mutation set, Aβ42, decreased resistance to the toxicity of Aβ42, a 42 AA aggregate prone proteolytic product of the hum PMID:32054832
- BMH2: null, systematic mutation set, Aβ42, decreased resistance to the toxicity of Aβ42, a 42 AA aggregate prone proteolytic product of the hum PMID:32054832
- OCH1: null, homozygous diploid, systematic mutation set, K. lactis zymocin; complete growth inhibition on exposure to 33% zymocin PMID:19503795
- YEN1: null, homozygous diploid, systematic mutation set, lactoferricin amino acids 1-11, a derivative of a human cati PMID:23208710
- VPS38: null, homozygous diploid, systematic mutation set, MUC7 12-mer, a derivative of a human cationic antimicrobial  PMID:23208710
- AGA1: null, homozygous diploid, systematic mutation set, MUC7 12-mer, a derivative of a human cationic antimicrobial  PMID:23208710; null, homozygous diploid, systematic mutation set, cathelicidin KR20, a derivative of a human cationic antimicr PMID:23208710; null, homozygous diploid, systematic mutation set, histatin 12-mer, a derivative of a human cationic antimicrob PMID:23208710; 1 more
- TIP1: null, systematic mutation set, α-synuclein, nonessential gene that, when deleted, leads to extreme sensitivity to low levels of α-syn that would PMID:28131822
- CCT2 (chaperonin-containing T-complex subunit CCT2): null, heterozygous diploid, systematic mutation set, MUC7 12-mer, a derivative of a human cationic antimicrobial  PMID:23208710
- PTC6: null, homozygous diploid, systematic mutation set, MUC7 12-mer, a derivative of a human cationic antimicrobial  PMID:23208710; null, homozygous diploid, systematic mutation set, histatin 12-mer, a derivative of a human cationic antimicrob PMID:23208710; null, homozygous diploid, systematic mutation set, lactoferricin amino acids 1-11, a derivative of a human cati PMID:23208710
- VPS30: null, homozygous diploid, systematic mutation set, MUC7 12-mer, a derivative of a human cationic antimicrobial  PMID:23208710; null, classical genetics, Aβ42, increased resistance to Aβ42 toxicity, measured as a decrease in the percentage of dead cells or cel PMID:35373908
- RPS14A: null, homozygous diploid, systematic mutation set, MUC7 12-mer, a derivative of a human cationic antimicrobial  PMID:23208710; null, systematic mutation set, α-synuclein, nonessential gene that, when deleted, leads to extreme sensitivity to low levels of α-syn that would PMID:28131822
- OLE1: conditional, systematic mutation set, permissive temperature (22°C) | Aβ42, decreased resistance to the toxicity of Aβ42, a 42 AA aggregate prone proteolytic product of the hum PMID:32054832
- DIA2: null, homozygous diploid, systematic mutation set, K. lactis zymocin; partial growth inhibition on exposure to 66% zymocin; not inhibited by 33% zymoci PMID:19503795
- VMA5: null, homozygous diploid, systematic mutation set, K. lactis zymocin; complete growth inhibition on exposure to 33% zymocin PMID:19503795
- MPD2: null, systematic mutation set, Aβ42, decreased resistance to the toxicity of Aβ42, a 42 AA aggregate prone proteolytic product of the hum PMID:32054832
- MNT4: null, systematic mutation set, α-synuclein, nonessential gene that, when deleted, leads to extreme sensitivity to low levels of α-syn that would PMID:28131822
- FZO1: null, homozygous diploid, systematic mutation set, K. lactis zymocin; complete growth inhibition on exposure to 66% zymocin PMID:19503795
- DCN1: null, systematic mutation set, HD53Q; Huntingtin protein, exon1 containing 53 polyglutamine repeats PMID:14657499; null, systematic mutation set, Aβ42, decreased resistance to the toxicity of Aβ42, a 42 AA aggregate prone proteolytic product of the hum PMID:32054832
- RPL21B: null, systematic mutation set, Aβ42, decreased resistance to the toxicity of Aβ42, a 42 AA aggregate prone proteolytic product of the hum PMID:32054832
- CDC11: conditional, systematic mutation set, permissive temperature (22°C) | Aβ42, decreased resistance to the toxicity of Aβ42, a 42 AA aggregate prone proteolytic product of the hum PMID:32054832
- UBP7: overexpression, systematic mutation set, TDP-43; human RNA-binding protein that forms inclusions and aggregates in ALS disease models PMID:24336168
- TPK2 (cAMP-dependent protein kinase catalytic subunit TPK2): null, systematic mutation set, α-synuclein, nonessential gene that, when deleted, leads to extreme sensitivity to low levels of α-syn that would PMID:28131822
- CHS5: null, homozygous diploid, competitive growth, MUC7 12-mer RKSYKCLHKRCR; cationic antimicrobial peptide derived from human salivary mucin PMID:19596888; null, homozygous diploid, systematic mutation set, cathelicidin KR20, a derivative of a human cationic antimicr PMID:23208710; null, systematic mutation set, Aβ42, decreased resistance to the toxicity of Aβ42, a 42 AA aggregate prone proteolytic product of the hum PMID:32054832
- TOM22 (Tom22p): null, heterozygous diploid, systematic mutation set, histatin 12-mer, a derivative of a human cationic antimicrob PMID:23208710
- KRE28: null, homozygous diploid, systematic mutation set, K. lactis zymocin; complete growth inhibition on exposure to 33% zymocin PMID:19503795
- PRO3: null, heterozygous diploid, systematic mutation set, MUC7 12-mer, a derivative of a human cationic antimicrobial  PMID:23208710; null, heterozygous diploid, systematic mutation set, cathelicidin KR20, a derivative of a human cationic antimicr PMID:23208710
- IDH2: null, homozygous diploid, systematic mutation set, K. lactis zymocin; complete growth inhibition on exposure to 66% zymocin PMID:19503795
- GAL11: null, homozygous diploid, systematic mutation set, K. lactis zymocin; complete growth inhibition on exposure to 33% zymocin PMID:19503795
- STB5: null, systematic mutation set, Aβ42, decreased resistance to the toxicity of Aβ42, a 42 AA aggregate prone proteolytic product of the hum PMID:32054832
- YNL228W: null, systematic mutation set, Aβ42, decreased resistance to the toxicity of Aβ42, a 42 AA aggregate prone proteolytic product of the hum PMID:32054832
- NOP14: null, heterozygous diploid, systematic mutation set, cathelicidin KR20, a derivative of a human cationic antimicr PMID:23208710
- VMA4: null, homozygous diploid, systematic mutation set, K. lactis zymocin; complete growth inhibition on exposure to 66% zymocin PMID:19503795
- VAM10: null, homozygous diploid, systematic mutation set, lactoferricin amino acids 1-11, a derivative of a human cati PMID:23208710
- RCN1: null, systematic mutation set, Aβ42, decreased resistance to the toxicity of Aβ42, a 42 AA aggregate prone proteolytic product of the hum PMID:32054832
- MGL2: repressible, systematic mutation set, TDP-43; human RNA-binding protein that forms inclusions and aggregates in ALS disease models PMID:23104007
- ROT2: null, systematic mutation set, Aβ42, decreased resistance to the toxicity of Aβ42, a 42 AA aggregate prone proteolytic product of the hum PMID:32054832
- SRB4: null, heterozygous diploid, systematic mutation set, cathelicidin KR20, a derivative of a human cationic antimicr PMID:23208710; null, heterozygous diploid, systematic mutation set, histatin 12-mer, a derivative of a human cationic antimicrob PMID:23208710
- YDR199W: null, systematic mutation set, Aβ42, decreased resistance to the toxicity of Aβ42, a 42 AA aggregate prone proteolytic product of the hum PMID:32054832
- IPK1: null, classical genetics, HD20Q; Huntingtin protein, exon1 containing 20 polyglutamine repeats PMID:14657499; null, systematic mutation set, HD53Q; Huntingtin protein, exon1 containing 53 polyglutamine repeats PMID:14657499
- YCR087C-A: null, homozygous diploid, competitive growth, MUC7 12-mer RKSYKCLHKRCR; cationic antimicrobial peptide derived from human salivary mucin PMID:19596888; null, homozygous diploid, systematic mutation set, MUC7 12-mer, a derivative of a human cationic antimicrobial  PMID:23208710; null, homozygous diploid, systematic mutation set, cathelicidin KR20, a derivative of a human cationic antimicr PMID:23208710; 2 more
- SPL2: repressible, systematic mutation set, TDP-43; human RNA-binding protein that forms inclusions and aggregates in ALS disease models PMID:23104007
- ISA2: null, homozygous diploid, systematic mutation set, K. lactis zymocin; complete growth inhibition on exposure to 33% zymocin PMID:19503795
- MSB3: null, systematic mutation set, alpha-synuclein PMID:14657499
- YLR122C: repressible, systematic mutation set, TDP-43; human RNA-binding protein that forms inclusions and aggregates in ALS disease models PMID:23104007
- TVP15: null, systematic mutation set, HD53Q; Huntingtin protein, exon1 containing 53 polyglutamine repeats PMID:14657499
- RSN1: repressible, systematic mutation set, TDP-43; human RNA-binding protein that forms inclusions and aggregates in ALS disease models PMID:23104007
- ECM33: null, classical genetics, PAF26, de novo-designed antimicrobial hexapeptide; 64 uM PMID:21078184
- GNP1 (glutamine permease GNP1): null, homozygous diploid, systematic mutation set, MUC7 12-mer, a derivative of a human cationic antimicrobial  PMID:23208710
- AIM20 (Aim20p): null, homozygous diploid, systematic mutation set, cathelicidin KR20, a derivative of a human cationic antimicr PMID:23208710
- ALG5: null, homozygous diploid, systematic mutation set, lactoferricin amino acids 1-11, a derivative of a human cati PMID:23208710
- SUP45: conditional, systematic mutation set, permissive temperature (22°C) | Aβ42, decreased resistance to the toxicity of Aβ42, a 42 AA aggregate prone proteolytic product of the hum PMID:32054832
- FAT1: null, systematic mutation set, α-synuclein, nonessential gene that, when deleted, leads to extreme sensitivity to low levels of α-syn that would PMID:28131822
- TDA11: overexpression, systematic mutation set, α-synuclein, overexpression enhances toxicity of α-syn PMID:28131822
- PTP2: null, systematic mutation set, Aβ42, decreased resistance to the toxicity of Aβ42, a 42 AA aggregate prone proteolytic product of the hum PMID:32054832
